GO term: TEAD-YAP complex
Species: Bos taurus
Database: Gene Ontology annotations
Description: A transcription factor complex that is composed of the one DNA binding protein of the TEAD family and the transcriptional coactivator YAP.
Identifier: GO:0140552
Parent terms: is a RNA polymerase II transcription regulator complex
Aspect: cellular component
Evidence codes: IEA electronic annotation

Genes annotated directly (1):
- YAP1 (Yes1 associated transcriptional regulator): part of, IEA
